negative regulation of epidermal growth factor receptor signaling pathway (GO:0042059)
Homo sapiens, miEAA, GO Annotations indirect mature

microRNAs (447):
hsa-let-7a-5p, hsa-let-7b-5p, hsa-let-7c-5p, hsa-miR-1-3p, hsa-miR-1-5p, hsa-miR-101-5p, hsa-miR-103a-3p, hsa-miR-106a-5p, hsa-miR-106b-5p, hsa-miR-10a-5p, hsa-miR-1185-5p, hsa-miR-1202, hsa-miR-122-5p, hsa-miR-1224-3p, hsa-miR-1227-3p, hsa-miR-1229-5p, hsa-miR-122b-5p, hsa-miR-1236-3p, hsa-miR-124-3p, hsa-miR-1247-3p, hsa-miR-125a-3p, hsa-miR-125a-5p, hsa-miR-125b-2-3p, hsa-miR-125b-5p, hsa-miR-1264,
hsa-miR-1267, hsa-miR-1277-5p, hsa-miR-128-3p, hsa-miR-129-5p, hsa-miR-1293, hsa-miR-1294, hsa-miR-1303, hsa-miR-1306-5p, hsa-miR-130b-3p, hsa-miR-130b-5p, hsa-miR-132-3p, hsa-miR-1323, hsa-miR-133a-3p, hsa-miR-133a-5p, hsa-miR-133b, hsa-miR-135a-5p, hsa-miR-137-3p, hsa-miR-140-3p, hsa-miR-142-3p, hsa-miR-143-5p, hsa-miR-145-5p, hsa-miR-146a-5p, hsa-miR-146b-5p, hsa-miR-148a-3p, hsa-miR-148b-5p,
hsa-miR-150-5p, hsa-miR-1539, hsa-miR-155-5p, hsa-miR-15a-5p, hsa-miR-15b-5p, hsa-miR-16-5p, hsa-miR-17-5p, hsa-miR-181a-5p, hsa-miR-181b-5p, hsa-miR-181c-5p, hsa-miR-181d-5p, hsa-miR-1827, hsa-miR-186-3p, hsa-miR-188-3p, hsa-miR-18a-3p, hsa-miR-18a-5p, hsa-miR-190a-3p, hsa-miR-190a-5p, hsa-miR-190b-5p, hsa-miR-192-5p, hsa-miR-193b-3p, hsa-miR-195-5p, hsa-miR-197-5p, hsa-miR-1972, hsa-miR-199a-5p,
hsa-miR-199b-5p, hsa-miR-200a-3p, hsa-miR-200b-3p, hsa-miR-200c-3p, hsa-miR-205-5p, hsa-miR-20a-5p, hsa-miR-20b-3p, hsa-miR-20b-5p, hsa-miR-21-5p, hsa-miR-210-3p, hsa-miR-2114-5p, hsa-miR-216a-5p, hsa-miR-218-5p, hsa-miR-219a-5p, hsa-miR-223-5p, hsa-miR-2278, hsa-miR-2355-5p, hsa-miR-25-5p, hsa-miR-26b-5p, hsa-miR-27a-3p, hsa-miR-27a-5p, hsa-miR-27b-3p, hsa-miR-27b-5p, hsa-miR-28-5p, hsa-miR-2861,
hsa-miR-297, hsa-miR-299-3p, hsa-miR-301b-3p, hsa-miR-302a-3p, hsa-miR-302b-3p, hsa-miR-302c-3p, hsa-miR-302d-3p, hsa-miR-302e, hsa-miR-3065-5p, hsa-miR-3074-5p, hsa-miR-30a-5p, hsa-miR-31-5p, hsa-miR-3124-3p, hsa-miR-3126-3p, hsa-miR-3132, hsa-miR-3135a, hsa-miR-3135b, hsa-miR-3136-3p, hsa-miR-3137, hsa-miR-3139, hsa-miR-3144-5p, hsa-miR-3149, hsa-miR-3150b-3p, hsa-miR-3158-3p, hsa-miR-3176,
hsa-miR-3183, hsa-miR-3190-5p, hsa-miR-3191-3p, hsa-miR-3193, hsa-miR-3194-3p, hsa-miR-32-5p, hsa-miR-323b-5p, hsa-miR-326, hsa-miR-328-3p, hsa-miR-329-3p, hsa-miR-330-5p, hsa-miR-331-3p, hsa-miR-331-5p, hsa-miR-335-5p, hsa-miR-338-3p, hsa-miR-33a-5p, hsa-miR-34a-5p, hsa-miR-34c-5p, hsa-miR-3606-3p, hsa-miR-361-5p, hsa-miR-3613-3p, hsa-miR-3617-3p, hsa-miR-3619-3p, hsa-miR-362-3p, hsa-miR-3622b-5p,
hsa-miR-363-5p, hsa-miR-3652, hsa-miR-3659, hsa-miR-3667-3p, hsa-miR-367-5p, hsa-miR-3672, hsa-miR-3674, hsa-miR-3679-5p, hsa-miR-3688-5p, hsa-miR-3692-3p, hsa-miR-371a-5p, hsa-miR-371b-5p, hsa-miR-372-3p, hsa-miR-372-5p, hsa-miR-373-3p, hsa-miR-373-5p, hsa-miR-374a-3p, hsa-miR-376a-2-5p, hsa-miR-376a-5p, hsa-miR-377-5p, hsa-miR-378a-3p, hsa-miR-379-3p, hsa-miR-380-3p, hsa-miR-3907, hsa-miR-3914,
hsa-miR-3922-3p, hsa-miR-3922-5p, hsa-miR-3924, hsa-miR-3926, hsa-miR-3935, hsa-miR-3937, hsa-miR-3941, hsa-miR-3944-5p, hsa-miR-3972, hsa-miR-3974, hsa-miR-410-5p, hsa-miR-411-3p, hsa-miR-421, hsa-miR-423-5p, hsa-miR-4252, hsa-miR-4257, hsa-miR-4263, hsa-miR-4265, hsa-miR-4266, hsa-miR-4277, hsa-miR-4280, hsa-miR-4282, hsa-miR-4287, hsa-miR-429, hsa-miR-4296,
hsa-miR-4297, hsa-miR-4302, hsa-miR-431-5p, hsa-miR-4310, hsa-miR-432-5p, hsa-miR-4322, hsa-miR-4421, hsa-miR-4423-5p, hsa-miR-4427, hsa-miR-4430, hsa-miR-4433a-3p, hsa-miR-4457, hsa-miR-448, hsa-miR-4483, hsa-miR-4486, hsa-miR-4495, hsa-miR-449a, hsa-miR-449b-5p, hsa-miR-4505, hsa-miR-4524a-3p, hsa-miR-4524b-3p, hsa-miR-4637, hsa-miR-4649-5p, hsa-miR-4651, hsa-miR-4652-5p,
hsa-miR-4658, hsa-miR-4667-5p, hsa-miR-4672, hsa-miR-4676-5p, hsa-miR-4677-3p, hsa-miR-4678, hsa-miR-4679, hsa-miR-4684-5p, hsa-miR-4685-3p, hsa-miR-4693-3p, hsa-miR-4700-5p, hsa-miR-4710, hsa-miR-4717-5p, hsa-miR-4723-3p, hsa-miR-4724-5p, hsa-miR-4729, hsa-miR-4731-3p, hsa-miR-4731-5p, hsa-miR-4733-5p, hsa-miR-4753-3p, hsa-miR-4753-5p, hsa-miR-4755-3p, hsa-miR-4768-3p, hsa-miR-4772-3p, hsa-miR-4784,
hsa-miR-4786-5p, hsa-miR-4789-5p, hsa-miR-4793-3p, hsa-miR-4797-5p, hsa-miR-4799-5p, hsa-miR-4801, hsa-miR-484, hsa-miR-485-5p, hsa-miR-491-5p, hsa-miR-494-3p, hsa-miR-494-5p, hsa-miR-5002-5p, hsa-miR-5006-5p, hsa-miR-5007-5p, hsa-miR-500b-3p, hsa-miR-5011-5p, hsa-miR-504-3p, hsa-miR-505-3p, hsa-miR-508-5p, hsa-miR-511-3p, hsa-miR-512-3p, hsa-miR-513a-3p, hsa-miR-513c-3p, hsa-miR-5186, hsa-miR-5192,
hsa-miR-5193, hsa-miR-519a-3p, hsa-miR-519b-3p, hsa-miR-519c-3p, hsa-miR-519d-3p, hsa-miR-520a-3p, hsa-miR-520b-3p, hsa-miR-520c-3p, hsa-miR-520d-3p, hsa-miR-520d-5p, hsa-miR-520e-3p, hsa-miR-520g-3p, hsa-miR-520h, hsa-miR-524-5p, hsa-miR-526b-3p, hsa-miR-542-5p, hsa-miR-548aa, hsa-miR-548ap-3p, hsa-miR-548au-3p, hsa-miR-548az-5p, hsa-miR-548c-3p, hsa-miR-548e-5p, hsa-miR-548n, hsa-miR-548o-3p, hsa-miR-548s,
hsa-miR-548t-3p, hsa-miR-548t-5p, hsa-miR-5581-5p, hsa-miR-5585-3p, hsa-miR-5586-3p, hsa-miR-5588-3p, hsa-miR-5589-3p, hsa-miR-5589-5p, hsa-miR-567, hsa-miR-5691, hsa-miR-5692a, hsa-miR-5698, hsa-miR-5699-3p, hsa-miR-574-3p, hsa-miR-574-5p, hsa-miR-575, hsa-miR-576-5p, hsa-miR-5787, hsa-miR-586, hsa-miR-591, hsa-miR-592, hsa-miR-593-3p, hsa-miR-597-5p, hsa-miR-603, hsa-miR-605-5p,
hsa-miR-6068, hsa-miR-608, hsa-miR-6083, hsa-miR-6086, hsa-miR-6132, hsa-miR-6134, hsa-miR-616-5p, hsa-miR-624-3p, hsa-miR-627-3p, hsa-miR-634, hsa-miR-637, hsa-miR-640, hsa-miR-6501-3p, hsa-miR-6501-5p, hsa-miR-6502-3p, hsa-miR-6510-5p, hsa-miR-6512-3p, hsa-miR-6516-3p, hsa-miR-655-5p, hsa-miR-659-3p, hsa-miR-660-3p, hsa-miR-661, hsa-miR-663b, hsa-miR-6720-5p, hsa-miR-6721-5p,
hsa-miR-6729-5p, hsa-miR-6732-5p, hsa-miR-6734-3p, hsa-miR-6736-3p, hsa-miR-6745, hsa-miR-6748-3p, hsa-miR-6748-5p, hsa-miR-6749-3p, hsa-miR-675-3p, hsa-miR-6752-5p, hsa-miR-6755-5p, hsa-miR-6756-5p, hsa-miR-6766-5p, hsa-miR-6768-5p, hsa-miR-6769a-5p, hsa-miR-6769b-3p, hsa-miR-6769b-5p, hsa-miR-6777-5p, hsa-miR-6780a-3p, hsa-miR-6784-3p, hsa-miR-6786-3p, hsa-miR-6787-3p, hsa-miR-6790-5p, hsa-miR-6793-3p, hsa-miR-6804-5p,
hsa-miR-6805-3p, hsa-miR-6807-5p, hsa-miR-6808-5p, hsa-miR-6810-5p, hsa-miR-6814-5p, hsa-miR-6815-5p, hsa-miR-6818-3p, hsa-miR-6825-5p, hsa-miR-6836-5p, hsa-miR-6840-3p, hsa-miR-6841-5p, hsa-miR-6842-5p, hsa-miR-6846-3p, hsa-miR-6847-3p, hsa-miR-6847-5p, hsa-miR-6849-3p, hsa-miR-6859-3p, hsa-miR-6862-3p, hsa-miR-6864-3p, hsa-miR-6865-5p, hsa-miR-6866-5p, hsa-miR-6872-3p, hsa-miR-6873-5p, hsa-miR-6874-3p, hsa-miR-6880-3p,
hsa-miR-6881-3p, hsa-miR-6884-5p, hsa-miR-6888-5p, hsa-miR-6889-5p, hsa-miR-6890-3p, hsa-miR-6893-5p, hsa-miR-6894-5p, hsa-miR-6895-3p, hsa-miR-7-1-3p, hsa-miR-7-2-3p, hsa-miR-7-5p, hsa-miR-708-5p, hsa-miR-7106-3p, hsa-miR-7108-5p, hsa-miR-7109-3p, hsa-miR-7110-5p, hsa-miR-7111-3p, hsa-miR-7152-5p, hsa-miR-7154-3p, hsa-miR-7155-3p, hsa-miR-7155-5p, hsa-miR-7157-5p, hsa-miR-7159-5p, hsa-miR-744-3p, hsa-miR-765,
hsa-miR-766-3p, hsa-miR-766-5p, hsa-miR-769-5p, hsa-miR-7703, hsa-miR-7847-3p, hsa-miR-7854-3p, hsa-miR-7973, hsa-miR-8055, hsa-miR-8064, hsa-miR-8065, hsa-miR-8089, hsa-miR-8485, hsa-miR-875-5p, hsa-miR-877-5p, hsa-miR-891a-3p, hsa-miR-92a-3p, hsa-miR-92b-3p, hsa-miR-93-5p, hsa-miR-936, hsa-miR-939-3p, hsa-miR-940, hsa-miR-98-5p
